microRNA set: Lymphoma, Burkitt
Species: Homo sapiens
Database: miEAA, HMDD precursor

microRNAs (25):
hsa-mir-92a-1, hsa-mir-19b-1, hsa-mir-23a, hsa-mir-143, hsa-mir-21, hsa-mir-19a, hsa-mir-17, hsa-mir-145, hsa-mir-93, hsa-mir-20a, hsa-mir-146a, hsa-mir-4728, hsa-mir-29c, hsa-mir-15a, hsa-mir-197, hsa-mir-127, hsa-mir-520a, hsa-mir-10a, hsa-mir-155, hsa-let-7c, hsa-mir-18a, hsa-mir-34b, hsa-mir-29a, hsa-mir-142, hsa-mir-150
